# regulation of ERAD pathway

Organism: Mus musculus
Source: Gene Ontology annotations
Aspect: biological process
Evidence codes: IBA biological aspect of ancestor; IMP mutant phenotype; ISO sequence orthology

Any process that modulates the frequency, rate or extent of ERAD pathway.

Genes annotated directly (2):
- Herpud1 (homocysteine-inducible, endoplasmic reticulum stress-inducible, ubiquitin-like domain member 1): involved in, IMP PMID:15147274; IBA
- Usp19 (ubiquitin specific peptidase 19): involved in, ISO

Further genes annotated to more specific terms (22):
Svip Bcap31 Ubqln1 Ubqln2 Ubxn1 Tmem259 Sik2 Tmx1 Cav1 Usp25 Rnft1 Tmem67 Stub1 Rnft2 Rnf185 Ubxn2a Usp14 Aqp11 Sgta Atxn3 Bag6 Usp13

Identifier: GO:1904292
Synonyms: regulation of endoplasmic reticulum-associated degradation
Parent terms: is a regulation of proteasomal protein catabolic process; is a regulation of response to endoplasmic reticulum stress
Regulates: regulates ERAD pathway
Child terms with annotated genes: negative regulation of ERAD pathway (7); positive regulation of ERAD pathway (17)
